# primary follicle stage

Organism: Rattus norvegicus
Source: Gene Ontology annotations
Aspect: biological process
Evidence codes: IDA direct assay; ISO sequence orthology

The stage in oogenesis when a single layer of cuboidal follicle cells surrounds the oocyte. The oocyte nucleus is large.

Genes annotated directly (2):
- Ereg (epiregulin): involved in, IDA PMID:15459120
- Ythdc1 (YTH N6-methyladenosine RNA binding protein C1): acts upstream of or within, ISO

Identifier: GO:0048160
Synonyms: mammalian oogenesis stage 3
Parent terms: is a mammalian oogenesis stage
